Organism: Homo sapiens
Source: Harmonizome dataset GO Biological Process Annotations 2025
Set type: biological process
Association: gene-biological process associations from curated gene annotations
Measurement: association by literature curation

Genes (7):
- B2M (beta-2-microglobulin)
- ERAP1 (endoplasmic reticulum aminopeptidase 1)
- ERAP2 (endoplasmic reticulum aminopeptidase 2)
- HLA-A (major histocompatibility complex, class I, A)
- IDE (insulin degrading enzyme)
- SEC14L2 (SEC14 like lipid binding 2)
- SEC14L3 (SEC14 like lipid binding 3)

Gene list: antigen processing and presentation of endogenous peptide antigen via MHC class I
The process in which an antigen-presenting cell expresses a peptide antigen of endogenous origin on its cell surface in association with an MHC class I protein complex. The peptide antigen is typically, but not always, processed from a whole protein. Class I here refers to classical class I molecules. (Gene Ontology, GO_0019885)
Link: http://amigo.geneontology.org/amigo/term/GO:0019885
